Organism: Sus scrofa
Source: miEAA, miRBase Seed family mature

microRNAs (1):
- ssc-miR-185

microRNA set: GGAGAGA
